Organism: Homo sapiens
Source: Harmonizome dataset GeneRIF Biological Term Annotations
Set type: biological term
Association: gene-biological term associations from literature-supported statements describing functions of genes
Measurement: association by literature curation

Genes (34):
G6PD, GP1BA, CYP1B1, PTH2R, GLUD1, SMAD2, GP1BB, SERPINC1, CTSK, F13A1, CNR1, GPX1, PAX3, GLB1, SOD2, RNF168, ALDH4A1, HLA-B, INS, PTH1R, PON1, TGFB1, ISG15, CYP1A1, BDKRB2,
PRKN, GSTP1, PROC, PSEN2, SLC6A1, CALCA, HLA-DQB1, NOTCH1, SSTR2

Set: leu
